Organism: Homo sapiens
Source: Enrichr library DisGeNET
Set type: genes associated with a disease
Resource: https://www.disgenet.org

Genes (23):
- APC (APC regulator of Wnt signaling pathway)
- BCL2 (BCL2 apoptosis regulator)
- CASP3 (caspase 3)
- CCND1 (cyclin D1)
- CD46 (CD46 molecule)
- CEACAM3 (CEA cell adhesion molecule 3)
- CEACAM5 (CEA cell adhesion molecule 5)
- CEACAM7 (CEA cell adhesion molecule 7)
- CTNNB1 (catenin beta 1)
- DPEP1 (dipeptidase 1)
- ERG (ETS transcription factor ERG)
- FAP (fibroblast activation protein alpha)
- G6PD (glucose-6-phosphate dehydrogenase)
- KIF3A (kinesin family member 3A)
- MAPRE1 (microtubule associated protein RP/EB family member 1)
- NFKB1 (nuclear factor kappa B subunit 1)
- PDXP (pyridoxal phosphatase)
- PSG2 (pregnancy specific beta-1-glycoprotein 2)
- RBP4 (retinol binding protein 4)
- SERPINE1 (serpin family E member 1)
- SLC12A3 (solute carrier family 12 member 3)
- STAT3 (signal transducer and activator of transcription 3)
- XPA (XPA, DNA damage recognition and repair factor)

Gene list: Gardner Syndrome
